PD119711
Homo sapiens, Probes & Drugs

Targets (17):
- GRIA1 (glutamate ionotropic receptor AMPA type subunit 1): biochemical pActivity 6.47
- GRIN2A (glutamate ionotropic receptor NMDA type subunit 2A): biochemical pActivity 4.72
- GRIN2C (glutamate ionotropic receptor NMDA type subunit 2C): biochemical pActivity 4.72
- GRIK3 (glutamate ionotropic receptor kainate type subunit 3): biochemical pActivity 5.68
- GRIK1 (glutamate ionotropic receptor kainate type subunit 1): biochemical pActivity 5.82
- GRIK5 (glutamate ionotropic receptor kainate type subunit 5): biochemical pActivity 5.78
- GRIN3B (glutamate ionotropic receptor NMDA type subunit 3B): biochemical pActivity 4.72
- GRIN1 (glutamate ionotropic receptor NMDA type subunit 1): biochemical pActivity 4.72
- GRIN2D (glutamate ionotropic receptor NMDA type subunit 2D): biochemical pActivity 4.72
- GRM6 (glutamate metabotropic receptor 6): cellular pActivity 4.64
- GRIA2 (glutamate ionotropic receptor AMPA type subunit 2): biochemical pActivity 6.47
- GRIA3 (glutamate ionotropic receptor AMPA type subunit 3): biochemical pActivity 6.47
- GRIK2 (glutamate ionotropic receptor kainate type subunit 2): biochemical pActivity 5.68
- GRIN2B (glutamate ionotropic receptor NMDA type subunit 2B): biochemical pActivity 4.72
- GRIN3A (glutamate ionotropic receptor NMDA type subunit 3A): biochemical pActivity 4.72
- GRIA4 (glutamate ionotropic receptor AMPA type subunit 4): biochemical pActivity 6.47
- GRIK4 (glutamate ionotropic receptor kainate type subunit 4): biochemical pActivity 5.68
